Organism: Homo sapiens
Source: Harmonizome dataset GO Biological Process Annotations 2025
Set type: biological process
Association: gene-biological process associations from curated gene annotations
Measurement: association by literature curation

Genes (56):
MDH1B PCK1 PHYH MTHFD2L ALDH5A1 GRID2 SDHA KGD4 MDH2 PCDHB11 GOT2 GCLM FPGS AADAT MTRR HAAO ACOT4 SLC19A1 FAHD2A PCDHB16 SDHAF3 PCK2 ACOT8 ATAT1 FAHD2B
IDH1 ADHFE1 ASS1 NAGS ACLY ST20-MTHFS DHFR SLC25A32 OGDH SLC46A1 DGLUCY DLST HOGA1 GGT1 OGDHL PCDHGA5 DHFR2 GOLT1A IDH2 LDHD GCLC SHMT1 FAHD1 LDLR MDH1
D2HGDH GPT2 NIT2 L2HGDH MTHFD2 ALDH18A1

Set: dicarboxylic acid metabolic process
The chemical reactions and pathways involving dicarboxylic acids, any organic acid containing two carboxyl (COOH) groups or anions (COO-). (Gene Ontology, GO_0043648)
Link: http://amigo.geneontology.org/amigo/term/GO:0043648
